Organism: Homo sapiens
Source: MSigDB 2026.2.Hs, Human Phenotype Ontology

Members (165):
ABCA12 ABCA3 ABCC6 ABCC9 ABCG5 ABCG8 ACAD9 ACADVL ACTA1 ACTC1 ACTN2 AGK AKAP9 AKT1 ALG10B ANK2 APOB BAZ1B BUD23 C1QBP CACNA1C CACNA2D1 CACNB2 CALM1 CALM2
CASQ2 CAV3 CLCF1 CLIP2 CPT1A CRELD1 CRLF1 CRLS1 CSRP3 DES DNAJC19 DNAJC30 DPP6 DSC2 DSG2 DSP DST DTNA EIF4H ELN EMD ENPP1 EYA4 FHL1 FHOD3
FKBP6 FLNC GBA1 GNAI2 GNB2 GPD1L GTF2I GTF2IRD1 GTF2IRD2 GYS1 HCN4 HLA-B HLA-DRB1 HMGCL IFT56 IKZF1 IPO8 JUP KCND3 KCNE1 KCNE2 KCNE3 KCNE5 KCNH2 KCNJ2
KCNJ5 KCNJ8 KCNQ1 KLHL24 KLHL40 KLHL41 LDB3 LDLR LDLRAP1 LEMD2 LIMK1 LMNA LMOD3 LRP6 METTL27 MMACHC MRPL12 MYBPC3 MYH7 MYL2 MYL3 MYOZ2 NCF1 NDUFA2 NDUFB11
NEB NKX2-5 NRAP NUP155 P4HA2 PCSK9 PGM1 PIGA PKP2 POPDC2 PPA2 PRDX1 PRKAG2 PTPN22 RAB3GAP2 RANGRF RBM20 RFC2 RRAGD RYR2 SCN10A SCN1B SCN2B SCN3B SCN4B
SCN5A SCNN1A SCO2 SEMA3A SFTPB SFTPC SGCD SLC19A2 SLC25A20 SLC2A10 SLC4A3 SLMAP SMAD2 SMAD3 SOX17 STX1A SYNE1 SYNE2 TANGO2 TBL2 TECRL TGFB2 TGFB3 TGFBR1 TGFBR2
TMEM270 TMEM43 TNNC1 TNNI3 TNNI3K TNNT2 TOR1A TPM1 TRDN TRIM63 TRPM4 TSPYL1 TTN VPS37D WAS

Gene set: HP_CARDIAC_ARREST
Cardiac arrest. An abrupt loss of heart function. []
Exact source: HP:0001695
